microRNA set: SLC37A1
Species: Homo sapiens
Database: miEAA, miRTarBase mature

microRNAs (4):
- hsa-miR-19a-3p
- hsa-miR-19b-3p
- hsa-miR-335-5p
- hsa-miR-541-3p
